# hydroxymethylglutaryl-CoA synthase activity

Organism: Candidozyma auris
Source: Gene Ontology annotations
Aspect: molecular function
Evidence codes: IEA electronic annotation

Catalysis of the reaction: acetoacetyl-CoA + acetyl-CoA + H2O = (S)-3-hydroxy-3-methylglutaryl-CoA + CoA + H+.

Genes annotated directly (1):
- CJI97_004952: enables, IEA

Identifier: GO:0004421
Parent terms: is a acyltransferase activity, acyl groups converted into alkyl on transfer
